GO term: regulation of miRNA metabolic process
Species: Macaca mulatta
Database: Gene Ontology annotations
Description: Any process that modulates the frequency, rate or extent of miRNA metabolic process.
Identifier: GO:2000628
Synonyms: regulation of microRNA metabolic process
Parent terms: is a regulation of RNA metabolic process
Regulates: regulates miRNA metabolic process
Child terms with annotated genes: regulation of miRNA transcription (62); regulation of miRNA catabolic process (5); negative regulation of miRNA metabolic process (22); positive regulation of miRNA metabolic process (54)
Aspect: biological process
Evidence codes: IEA electronic annotation

Genes annotated directly (2):
- RC3H1 (ring finger and CCCH-type domains 1): involved in, IEA
- RC3H2 (ring finger and CCCH-type domains 2): involved in, IEA

Further genes annotated to more specific terms (69):
AR ATOH8 BMP2 BMP4 BMPR1A EGFR EGR1 ESR1 ETS1 FOS FOSL1 FOXO3 GATA2 GATA3 GATA4 GNL3 HDAC4 HIF1A HRAS IL10 IL6 JUN KLF4 LIN28B MRTFA
MRTFB MYB MYC MYOCD NCOR1 NCOR2 NFATC3 NFATC4 NFIB NFKB1 NGFR NOTCH2 NOTCH3 NR3C1 PAX6 PDGFB PNPT1 PPARA PPARD PRL RARA RELA REST SMAD1 SMAD3
SMAD6 SMARCA4 SOX9 SPI1 SREBF1 SREBF2 SRF STAT3 TEAD1 TENT2 TERT TGFB1 TGFB2 TP53 WT1 YY1 ZC3H12A ZNF512B ZSWIM8
